NALCN (Homo sapiens): relations recorded in curated interaction databases

NALCN interacts with CALM2 (IntAct) [PMID 34929720]; CFH (BioGRID) [PMID 34943047]; CHRM3 (IntAct) [PMID 19575010]; LMNA (BioGRID) [PMID 24623722]; MEOX2 (IntAct/BioGRID) [PMID 25416956]; NALF1 (IntAct) [PMID 34929720]; NUP107 (BioGRID) [PMID 24927568]; PSMD11 (IntAct/BioGRID) [PMID 28514442]; UNC79 (IntAct) [PMID 34929720]; UNC80 (IntAct) [PMID 34929720].
NALCN is in a complex with CALM2 (IntAct) [PMID 14681455, 33203861, 34929720, 35387979]; NALF1 (IntAct) [PMID 14681455, 33203861, 34929720, 35387979]; UNC79 (IntAct) [PMID 14681455, 33203861, 34929720, 35387979]; UNC80 (IntAct) [PMID 14681455, 33203861, 34929720, 35387979].